Organism: Gallus gallus
Source: Gene Ontology annotations
Aspect: biological process
Evidence codes: IEA electronic annotation

Genes annotated directly (1):
- INFG (interferon gamma): involved in, IEA

GO term: positive regulation of vitamin D biosynthetic process
Any process that increases the rate, frequency or extent of a vitamin D biosynthetic process. Vitamin D biosynthesis is the chemical reactions and pathways resulting in the formation of vitamin D, any of a group of related, fat-soluble compounds that are derived from delta-5,7 steroids and play a central role in calcium metabolism. Specific forms of vitamin D include calciferol (ergocalciferol; vitamin D2) and cholecalciferol (calciol; vitamin D3).
Identifier: GO:0060557
Parent terms: is a positive regulation of steroid biosynthetic process; is a positive regulation of vitamin metabolic process; is a regulation of vitamin D biosynthetic process
Regulates: positively regulates vitamin D biosynthetic process
